# acetylalkylglycerol acetylhydrolase activity

Organism: Sus scrofa
Source: Gene Ontology annotations
Aspect: molecular function
Evidence codes: IEA electronic annotation

Catalysis of the reaction: 2-acetyl-1-alkyl-sn-glycerol + H2O = 1-alkyl-sn-glycerol + acetate + H+.

Genes annotated directly (2):
- NCEH1 (neutral cholesterol ester hydrolase 1): enables, IEA
- LIPE (lipase E, hormone sensitive type): enables, IEA

Identifier: GO:0047378
Parent terms: is a carboxylic ester hydrolase activity
